Transcription factor: ZBED9 (SCAN domain containing 3)
Species: Homo sapiens
Database: ChEA3 tissue library, skin
Content: genes co-expressed with the factor in samples of this tissue

Co-expressed genes (300):
C19orf48P, RTL1, NDUFS7, BLTP3A, DBP, TMEM107, RABGGTB, UST, CDC5L, AC004386.4, SETP5, UBAP2, NPM1P14, RBMX, HEPACAM, RPL21, DNAJB5P1, C12orf57, AC069368.3, COX7C, RP11-701H24.9, TRO, SNHG32, PXT1, SIAE,
TMC5, SNHG33, GNL3, NOP58, CCAR1, MAGED4, HES7, HBG1, RPL23A, AC104389.1, AHSP, ADAMTS18, GBP1P1, HBZ, CSKMT, SHF, SUGP1, ZNF324B, RP11-628J14.1, ZNF688, RANBP1, ZNF75A, CYP2A13, KRTAP15-1, RP11-431K24.2,
AC008686.1, SCUBE2, ADCY9, ETF1P3, IL6STP1, ZNF414, FSD2, RPL7P9, PMS2P7, UBTFL11, CELF4, ANKRD33, IL32, KRTAP20-2, H4C5, DAW1, NOP56, CAMK2B, RP11-540D14.8, H2BP1, EIF4A2P4, RP11-700P18.1, LMO3, CDC42SE1, H2BP2,
CTD-3222D19.2, CELF5, RP11-154D6.2, C2CD4B, RHD, MMP23B, NEURL2, NEK8, AC002429.5, GPR35, VDAC1P11, MAPK9, RAB28P1, AC091493.1, GRIA4, DUX4L47, SLC25A48, RP11-451G4.2, PHOSPHO1, HLA-DRB2, MTHFD2P1, RP11-15H20.2, MYO1H, H4C16, GSTA7P,
DLX6, CYB5D2, RP11-358L22.2, RP11-109L13.5, RBM14-RBM4, ATP8A2, GCM1, U91328.2, AC007041.2, ZGPAT, CDKL1, SYT12, C19orf73, SAMD13, RBKS, DUSP15, CD3G, CH17-140K24.8, RP11-211G3.2, SLC7A10, SMR3B, H2BC15, TGM6, CTD-3105H18.16, ADRB1,
USF1, AD000671.6, ALG14, AURKAP1, CTD-3092A11.1, BRAT1, TNFSF13B, RP11-570P14.1, ZNF66, FAM110D, AFMID, IL1RAPL1, CSF2RA, PROCA1, GDF9, EFR3B, HBM, PCDHGB6, RP5-928E24.4, DPP6, NIFKP4, SYCP3, C9orf78, EMX2, MYO3B,
MMACHC, SERAC1, SUZ12P1, ALB, C19orf67, MIR9-1HG, AL022578.1, CTD-2062F14.2, FCGR2A, TBR1, ZSCAN23, DEFA3, TMEM95, OPRK1, LILRA5, CTD-2550O8.5, MYL12BP1, C16orf54, RP11-136C24.3, H3C6, DNAJB12, DPP9, CTD-2006C1.13, LYPD4, CYP2T3P,
FAM81A, SFI1, PPIL6, KDM4E, CTD-2192J16.24, RAB12, PCSK6, SDR42E2, RPS2P45, RP11-989E6.11, TRIM72, AC003002.4, RP1-273P12.1, ABC7-42418200C9.1, CTAGE14P, IFT57, RP11-566F5.1, RP11-468E2.6, SCUBE1, CFAP157, FOXB1, PCNX2, CNKSR2, MARVELD2, ARHGAP44,
IBA57, ALAS2, DKC1, H2BC8, RAP2CP1, LNP1, CTC1, RP11-820K3.2, YTHDF2P1, RPL17, C19orf44, H2BC18, H2AC15, LRRC37A, RHOXF2B, NUCLEOLINP2, RP11-717K11.2, ANKS4B, BNIP3P1, DDX39B, PGBD4, SULT1A1, CLDND2, SUMO2P6, WBP1,
NYX, PACSIN1, HBA1, CTD-2528L19.4, HMGN1P14, KLLN, MS4A2, SPPL2B, NKD1, NUTM2HP, RP11-549B18.3, RPS3AP46, RP11-440J4.2, RP11-74E24.2, ZNF333, HOOK2, CBX8, HTATSF1P1, SEPHS1P4, TRIM80P, DEFA4, FAR1P1, AC098824.6, RP11-533F5.2, PPIAL4G,
KXD1, PCDH17, MDGA2, FKBP9P1, NUDT19P3, ARHGAP11B, AC104389.2, GDPGP1, CCNDBP1, ZBTB45P1, GLYATL3, LRRC4C, GUCY2D, FAUP1, LGALS12, TEX22, CRB1, AC007562.1, MS4A3, RPL24P4, STPG3, RP11-20I23.3, RP11-613E4.4, RETN, TCEAL6,
RP1-34B20.21, KRT36, CACNA1A, H2AC17, MATN1, H4C8, ZIC4, ZNF702P, GPR85, PIGX, GYPA, H3C10, BTN3A2, SLU7, AL358852.1, ANGPTL8, AGPAT4, RGS7BP, NOVA1, AGTR2, RP11-354K4.1, AC130360.8, CCNI2, BCDIN3D, PAH
